Organism: Mus musculus
Source: CellMarker 2.0
Tissue: Fetal kidney
Condition: normal

Marker genes (5):
- Cd48 (CD48 antigen): experiment (PMID 30789893)
- Il1b (interleukin 1 beta): experiment (PMID 30789893)
- Itgb2 (integrin beta 2): experiment (PMID 30789893)
- Cd37 (CD37 antigen): experiment (PMID 30789893)
- Ifi30 (interferon gamma inducible protein 30): experiment (PMID 30789893)

Cell type: Leukocyte, Fetal kidney
Cell Ontology: CL:0000738
Papers: Single-cell transcriptomics reveals gene expression dynamics of human fetal kidney development. PLoS biology 2019 (PMID 30789893)
